Disease: Alzheimer's Disease, Familial, 3, with Spastic Paraparesis
Species: Homo sapiens
Database: Rat Genome Database disease ontology annotations
Identifier: DOID:9006051
Synonyms: Alzheimer disease 3, with spastic paraparesis; Alzheimer disease, familial, 3, with spastic paraparesis
Parent terms: is a Alzheimer's disease 3
Child terms with annotated genes: Alzheimer's Disease, Familial, 3, with Spastic Paraparesis and Apraxia (2); Alzheimer's Disease, Familial, 3, with Spastic Paraparesis and Unusual Plaques (1)
Evidence codes: IAGP association of genotype and phenotype

Genes annotated directly (1):
- PSEN1 (presenilin 1): IAGP from ClinVar PMID:24121961

Further genes annotated to more specific terms (1):
APOE
